Relations of Homo sapiens STX16 in MSigDB transcription factor motif sets, through Pathway Commons

STX16 has its expression controlled by ETS2; FOXF2; FOXJ1; FOXO1; FOXO4; HMGA1; IRF1; IRF7; MAZ; SMAD3; SP1; STAT1; ZIC3.